# misfolding

Organism: Homo sapiens
Source: Harmonizome dataset GeneRIF Biological Term Annotations
Set type: biological term
Association: gene-biological term associations from literature-supported statements describing functions of genes
Measurement: association by literature curation

Genes (73):
ABCA4, ABCB1, ACADM, ACADS, AGXT, ANTXR2, APOC2, APP, ATXN1, ATXN7, BCL2, CA2, CACNA1A, CBS, CEL, CFTR, CLU, CPA2, DNAJB1, DPYS, EGFR, F13A1, F3, FBN1, FUS,
GALE, GBA1, GDF15, GJA1, GSK3A, GSK3B, HGSNAT, HLA-B, HSPA4, HSPA5, IAPP, INS, LDLR, LYZ, MDM2, MED15, MESD, MYOC, NCOR1, NFE2L2, NPHS2, PGM1, PHOX2B, PMM2, PRKN,
PRNP, PROS1, PUM1, RHO, SAA1, SCN5A, SERPINA12, SLC22A12, SLC26A3, SLC40A1, SNCA, SOD1, SQSTM1, TARDBP, TBP, TG, TGM1, THBS1, TP53, TRPC4, TTR, UBQLN2, UNC13D
